Organism: Homo sapiens
Source: miEAA, miRWalk Diseases mature

microRNAs (1):
hsa-miR-23a-3p

microRNA set: Anemia
